Disease: pemphigus vulgaris
Species: Mus musculus
Database: Alliance of Genome Resources disease annotations
Description: A pemphigus characterized by autosomal dominant blisters and erosions on the skin and mucous membranes erosions cause by autoantibodies to intercellular cement substance.
Identifier: DOID:0060851
Synonyms: familial pemphigus vulgaris
Parent terms: is a pemphigus
Evidence codes: IEA electronic annotation; TAS traceable author statement

Associated genes (2):
- Dsg3 (desmoglein 3): implicated, TAS (Dsg3<bal>) PMID:9284099; TAS (Dsg3<tm1Stan>) PMID:9166409; TAS (Dsg3<bal-Pas>)
- H2-Ab1 (histocompatibility 2, class II antigen A, beta 1): implicated via orthology, IEA based on HLA-DQB1 (Hsa)
